# biotinidase deficiency

Organism: Drosophila melanogaster
Source: Alliance of Genome Resources disease annotations
Evidence codes: IEA electronic annotation

A multiple carboxylase deficiency that involves a deficiency in biotinidase as the body is not able to use biotin and results in biotin deficiency, and has material basis in homozygous or compound heterozygous mutation in the BTD gene on chromosome 3p25.

Associated genes (4):
- Btnd (Biotinidase): implicated via orthology, IEA based on BTD (Hsa), Btd (Mmu)
- CG32750 (uncharacterized protein): implicated via orthology, IEA based on BTD (Hsa), Btd (Mmu)
- CG32751 (uncharacterized protein): implicated via orthology, IEA based on BTD (Hsa), Btd (Mmu)
- vanin-like (vanin-like): implicated via orthology, IEA based on BTD (Hsa), Btd (Mmu)

Identifier: DOID:856
Synonyms: biotinidase deficiencies; BTD deficiencies; BTD deficiency; BTD-RELATED CONDITION; deficiency of biotinidase; juvenile-onset multiple carboxylase deficiency
Parent terms: is a autosomal recessive disease; is a multiple carboxylase deficiency
